# molecular condensate scaffold activity

Organism: Caenorhabditis elegans
Source: Gene Ontology annotations
Aspect: molecular function
Evidence codes: IBA biological aspect of ancestor; IDA direct assay; IEA electronic annotation; IMP mutant phenotype

Binding and bringing together two or more macromolecules in contact, permitting those molecules to organize as a molecular condensate.

Genes annotated directly (7):
- edc-3 (DFDF domain-containing protein): enables, IBA
- efa-6 (Exchange factor for Arf-6): enables, IDA PMID:39305484; IMP PMID:39305484
- wnk-1 (Serine/threonine-protein kinase WNK): enables, IDA (part of membraneless organelle assembly; part of cell volume homeostasis) PMID:36318922; IEA
- spd-5 (Spindle-defective protein 5): enables, IDA PMID:28575670
- edc-4 (FHA domain-containing protein): enables, IBA
- gldi-11 (Ribosomal RNA-processing protein 14/surfeit locus protein 6 C-terminal domain-containing protein;SURF6 homolog gldi-11): enables, IBA
- laf-1 (ATP-dependent RNA helicase laf-1): enables, IDA PMID:26015579

Identifier: GO:0140693
Synonyms: phase separation nucleation activity; phase separation nucleator activity
Parent terms: is a protein-macromolecule adaptor activity
